# ZNF580 (zinc finger protein 580) (part 3 of 4)

Organism: Homo sapiens
Source: GTRD 20.06
Method: at least one ChIP-seq meta-cluster of the factor in the promoter, -1000 to +100 bp from the transcription start site

Bound genes, continued:
THOC5, B3GAT3, CASC9, HGFAC, RBCK1, COL27A1, LOC105374308, SLC25A10, TEAD3, MFAP3, MIMS2, BMP4, ARF6, LPIN3, RHPN1, OTULIN-DT, ENSG00000205464, BTRC, SNX19, AC026691.1, PLEKHA8P1, NPM1, ENSG00000251357, ACSS2, ACCS,
TNFSF12, INTS12, GRAMD1C, ZNF514, SLC25A44, MED1, AC006449.2, ZNF140, RNF186, LOC100507053, THPO, PARGP1, FAM174A, CDK2, SLC4A7, PODXL2, GHR, LOC124900339, ENSG00000152926, AC244453.2, ZNRF1, MDH2, SMLR1, CHST10, KNL1,
MRPS34, TOB2, AMDHD2, HPCAL1, ARFGAP3, RN7SL2, DNAI1, PNPLA4, KRABD5, ZNF529-AS1, SLC29A2, MRPL42, CDC42BPA, UFM1, HNF1A-AS1, CALR3, ETS2, HPS1, TCTN3, PIK3R4, TSKU-AS1, KCNK1, STARD10, GAPVD1, MTA2,
XRCC2, THAP5, PEF1, MIR4479, TRMT5, KBTBD3, FCGRT, NFE2L1, MTMR9, UBAC1, MED24, FABP5P3, PCDHGB7, TCFL5, MOSMO, FMO4, ZNF576, TAFA2, TNPO1, ZFP90, NDUFV1, TMEM121, MTLN, PHYHIP, DPY30,
RNU1-6P, LINC01730, CDC25C, PTBP3, PAQR9, VPS8, COG3, EFNA1, RAD51D, U8, ARFGEF1-DT, ENSG00000232202, LONP1, PPP2R5C, TLE2, ZNF790, AC111149.2, SLC31A2, SRRD, CAPG, ZC2HC1C, RAPGEF4, UBE2O, DCXR, ZNF317,
USP31, UPF3B, RPL10A, PNPLA7, GPR158, BAG5, WNT11, LOC100652967, MCM6, ENSG00000187534, AC006116.6, NBPF25P, ZKSCAN5, DVL1, MROH8, CCDC144CP, ENSG00000279135, AL139035.1, ZFAND6, AC006449.6, IDH1-AS1, ENSG00000115239, CD8A, RAB11B-AS1, RABL2B,
ARPC4-TTLL3, ENSG00000228065, SLC38A2, AAR2, H3-3A, PHTF1, DNAJC5, SKAP2, ARFIP2, RSPRY1, MYO6, KIF23-AS1, DPP8, DENND1B, UFD1, PPEF1, USP7, USP16, HPD, PLEKHA8, MIR3142HG, ENSG00000227775, IL15RA, TBX6, PLRG1,
CENPV, CFB, NPL, NNT, RSAD2, SKIL, LINC01770, CBFB, ENSG00000245322, AC068389.2, CYP4F12, AL353708.3, MCPH1-DT, TEX22, SCAP, DPH6-DT, IL17RB, NPLOC4, RASIP1, DNMT1, ANKRD34A, RNF43, ADSS2, ERCC3, ZBTB44-DT,
FAM111B, MTCH1, ENSG00000229539, Z97653.1, CFAP410, AP001267.2, KRABD3, SLC30A6, GLI4, TPM3P9, AC010913.1, PIGP, ENSG00000264148, AC079305.3, PITPNA-AS1, CUTC, RABL6, SLC17A6, PPP1R7, SDK2, LOC105370532, BTG2, OTUD5, BCAT2, CFL2,
AGRN, D2HGDH, SLC49A4, RHOF, MTF2, SREBF1, PITPNB, NUP214, SH2B1, AC020910.5, CASZ1, ENSG00000204060, ABTB1, TMC6, SLC25A12, LINC01409, GCSH, NEDD9, PIGA, CCDC150, RAB3IL1, ENSG00000279708, ENSG00000268790, MIR6068, ST20,
ENSG00000273701, GOLGA4, CLIP1, CYP1A1, F12, ALCAM, DBNL, DNAJB9, NR1I3, UBE2E1, DUSP19, MAP2K1, CD7, ENSG00000258446, ENSG00000259066, MPHOSPH8, ENSG00000249378, ABHD10, PICALM, RNU6ATAC, ENSG00000222448, NUDT7, SNX17, ENSG00000256164, DTWD1,
GNG7, DAPK3, SERTAD1, SEMA6A, AL162258.2, RNU6-7, TIMM21, ENSG00000228933, DNAJC14, LRIF1, SLC2A11, TFR2, LOC100128362, PAG1, NBN, ENSG00000260992, LINC00667, RAP1GDS1, MNT, GANAB, CSNK1D, LIG4, RPL22, ZNF561-AS1, TRIM35,
ENSG00000251516, STOML1, SELENOOLP, ARSD, CCDC34, LOC105378289, ITPRIPL1, KLHDC2, AL512791.1, TP53RK, ZNF646, NANS, GRK4, ACSL5, RITA1, RNF217, RPL21P25, USP36, LOC101929698, DUS4L, AC008750.5, CEBPA-DT, BCL2L12, LBR, RALGPS1,
ZNF527, SERPINE2, UMAD1, PCDHB16, FN1, TDRKH-AS1, ABCG8, PSMD11, ANKRD24, PLK3, POLD4, PKD2L2, LINC01607, URM1, DNAAF11, AC132872.3, THAP7-AS1, VIP, GNPTG, SLC12A9, COPS2, CAPS, MLKL, H4C12, RNASEK,
RAET1E, TIGIT, TACR1-AS1, PLXND1, NDUFAB1, ZBTB9, MED9, RPL18A, MRPL27, RNA5SP283, MAP3K9, ENSG00000283233, EPB41L1, DDX23, FASN, PRKCZ, PSME4, DENND6B, LHFPL4, F3, SMARCAD1, ENSG00000259251, EDRF1-DT, TYRO3, HOMER2,
POMP, NDUFS2, LOC388282, ENSG00000237746, PET117, KNOP1, GKAP1, RAB27B, AL050320.1, DYNC2I1, AC104695.4, TTC27, AIDA, PARL, MUCL1, STIM1, RFK, AC121761.2, ZNF440, MED12L, SAT1-DT, LNPEP, ZFAS1, NEU3, FBXL19-AS1,
SLC35H1, CCNT1, METTL5, CDV3, DPP4, CDCA5, FAM76B, KCTD8, F11, DPM3, ZDHHC12, ZSCAN25, ZBBX, SESTD1, UNKL, SPIDR, PNN, NUP210P1, ENSG00000280890, TAF4, PHC3, XPOT, CNBD2, CYP27A1, NOP9,
SMARCC1, SHFL, SKIC2, ENSG00000269026, STEAP1, ARHGEF39, CCDC63, PRSS27, DDX11L10, ENSG00000263620, POLM, MAPK12, LDB1, MAPK1IP1L, HERPUD2, KLHL9, RAB10, AL353801.3, FAM237A, PKLR, ENSG00000278922, H2AZ2, OTOP2, ATPSCKMT, AL118558.3,
MTA1, ARHGEF37, DDX19B, PCNX4-DT, CALCOCO1, ENSG00000267986, PHYH, RSAD1, TTLL4, SLC24A1, YPEL3-DT, CEP95, DGKK, GUSBP2, ALDH1A2, LINC02777, DCTN2, RNF220, CHDH, TPM3, MIR1302-3, LINC02259, RUNDC3A, MXD4, ENSG00000260148,
RBL1, ZSWIM8, ENSG00000267036, ATP6V1G2, RWDD2B, ENSG00000255139, TRIM46, RCOR3, AC138932.2, LOC101927847, MIR4453HG, NCOA2, C6orf52, ENSG00000274798, ENSG00000234678, LRRC61, SPIN1, AC091053.2, ENSG00000255339, UBE2Q2P6, TRAPPC5, KCNK12, FAM174A-DT, LOC124902453, ENSG00000249240,
TULP2, ZNF490, TTC19, ENSG00000278953, LOC101928881, NUP160, TMEM150B, G2E3, ZNHIT6, MED16, VSNL1, LOC105370103, ZNF268, MARK1, UGT2B4, NOC3L, ENSG00000271538, EXTL1, ENSG00000225880, MIR194-2HG, ADPRHL1, PIP4P1, LINC03064, VEGFA, RAB2A,
AL355472.2, FCHSD2, TMEM267, UBAC2, EXOC5, ELN-AS1, CAP2, ZNF384, AF129075.2, PTEN, PEX11G, C1GALT1C1L, ENSG00000255292, SEMA4C, NKX6-3, SKP2, ASPHD1, CTBP1, ECD, ENSG00000267552, ZNF285, NUF2, SOX18, ADGRG1, SMG1P3,
HEMK2, IRF9, PGAM1, SERPINF1, AC246785.3, PPM1N, SHH, ENSG00000254610, APOBEC3G, TNNI3, BBS10, VILL, EHHADH, ANAPC2, FAM86FP, MRPL35, ENSG00000272762, MON2-AS1, ATP6V0A1, AC114803.1, FAF2, ENSG00000230647, CLGN, ZNF143-AS1, LYZ,
KIF14, UTP4, HNF4A, MAF, ZBTB43, TAPT1, AP001178.1, POLR2J, ADCK1, SAC3D1, NVL, ANXA4, TRPC4AP, CRK, SAXO1, RNU4-2, MTG1, EMC8, AC008592.2, DPY19L3, RAD18, RAP1GAP2, AC092720.1, TFB1M, NCAPG2,
H3C9P, UBAC2-AS1, LOC105375992, ARID1B, CD274, SYN1, SPMIP4, ZNF557, TM7SF2, TIGAR, FYRD1, NUDC, ZNF764, IMPACT, GSTK1, ENSG00000227634, CTSH, TOMM7, TGFBR1, METAP1D, TKT, ZDHHC18, DRD3, HINT2, ZNF160,
ATP7A, ZPLD2P, PET100, ENSG00000253669, RPL35AP17, DHRS11, KLHL7, NAPG, WDSUB1, NMT1, PITRM1, ZNF19, MIR574, RUFY4, RNF24, TRIM59, DOCK8, ZNF697, FKBP1B, GLCE, INPP5F, NOXA1, TOPBP1, RHCG, SMIM30,
CTDSP1, ENSG00000280032, MGAT4B, MELTF, SPATA1, MIR1273C, HPN, EPM2A-DT, CA8, HSD52, RPL37, AC239800.2, YWHAG, SPPL2A, NDUFB5, TMEM147-AS1, FOXRED1, TSC22D1, KBTBD4, AC011450.1, NUDT4, ENSG00000280303, SEC61G, NLRP14, AKAP11,
FXYD3, DENND3, DCTN3, TPCN1, ENSG00000197670, PPP1R3E, ANKRD44, TSG101, ARRDC3, TMX3, CCDC112, SYP, DGKZ, AC005972.1, SPMIP8, DEF8, TRAPPC2B, MIR3189, ARMC5, RRM1, ENSG00000251604, CNIH1, LHFPL5, CHCHD1, ADRM1,
AC125603.1, EFNA4-EFNA3, BIRC5, SLC27A4, TOR1B, RNF207, AC010976.1, CCT8, DIP2A, S100A2, BMERB1, XPOTP1, AL049612.1, ENSG00000278144, ANKRD6, MICU3, TMTC2, SEMA6D, ALB, MLNR, ENSG00000224441, LINC02851, MBD5, LOC392266, TRMT61B,
CETN3-AS1, ITPR1, SRRM3, B4GALT1-AS1, AC125494.1, TUT7, MAK16, RNU6-430P, NEAT1, PEAK1, WDR41, POM121L2, SP140L, PPP3CB, ENSG00000274717, PER2, UQCRQ, ID2, YME1L1, SGO1, ECPAS, AC022784.3, HEATR1, KLHL12, KIFC3,
UBE2J2, INTS9, MOGAT3, AC007637.1, HOXA5, HNRNPH3, CDCP2, POLR1HASP, COPZ1, NCAM1-AS2, CNOT6, AHSG, UGDH-AS1, TMEM67, GRK3, LAMA5, ENSG00000282206, VCPKMT, NMRAL1, PSEN2, LRRC40, AC004771.3, BRSK2, HIPK1, TKFC,
PAN2, ALDH2, GARRE1, TTK, MT1X, RPS20P17, MRPL15, MCU, RNU6-678P, SCFD1, PSMC1, PDIA3, ART4, GFOD1, NDUFA11, SFT2D3, RPS10, COL9A2, FASTKD2, DNAJC27, MYG1, ZNRF2, YIPF2, TAF15, ENSG00000116957,
PPHLN1, AC010198.1, CDK11B, VPS25, ENSG00000256591, LINC00216, BICDL1, ENSG00000248092, TUFM, TBC1D20, SLC12A1, RND2, MED15, BARHL1, ENSG00000274922, AC087752.3, FIS1, LINC02166, LRRFIP1, ICA1L, ZNF638, AC026202.3, PRRC1, DAB2, GASK1B-AS1,
ENSG00000225264, RNF8, DTD1, ELK4, DDX5, DHX37, TUBB4B, ZNF350, FAM86B3P, DLX2-DT, GOSR1, AKT1S1, METTL25, AC128687.2, H3C12, RRAGC, DDX60L, ANGEL1, FOXP1, GXYLT2, MTR, ANO7, ANKHD1, GPT, OR7E101P,
ZNF425, CASC3, ANKFY1, AGPAT1, ZNF500, COG4, TMEM161B, MED10, CCZ1, DOLK, LOXL3, ENSG00000271918, ZNG1F, SORBS2, ENSG00000105889, ZNF385A, TPH2, RASGEF1C, GPR137C, ENSG00000241146, SYT17, TSC22D2, ENSG00000227589, RNU2-17P, POU2F2,
B4GALT6, TMEM216, ENSG00000260519, BCL10, MIR194-1, MRPS18A, AC090229.1, NBPF9, AC074050.2, SSB, ENSG00000233008, CNTNAP5, PEDS1-UBE2V1, SESN1, RIT1, HSD17B7P2, AMFR, RCE1, FUZ, TTC39C, TJP1, AC022007.1, CDC14B, NEK8, PSMG2,
RBM7, NIT1, SDC2, EIF4EBP3, NEDD1, ENSG00000239944, SDHAP2, COMMD2, FBXL17, SAFB, ENSG00000231770, ENSG00000258311, LOC730668, COA8, SNRPE, MRPS25, AC233992.3, DDX52, PSMB9, NECTIN3, FNDC3A, PRICKLE1, HABP4, HNRNPA2B1, TMEM205,
POLB, TMEM39B, ENSG00000259316, LEMD3, PTRH2, FBXO32, ENSG00000271335, PPP4R3B-DT, APLP2, PRORSD1P, NOTUM, HP1BP3, OBSL1, AGO2, ERP44, AC025165.4, NSFL1C, PDE11A, CCNE1, GDNF, MIR4512, MIR7-3, ENSG00000260281, ENSG00000224579, GTF2IP12,
RTEL1, NGDN, CKMT2-AS1, SLC2A13, CRYM, TP53I13, MYORG, COPS6, STRADA, RBM14, DDR1, SERPINI1, COMMD3-BMI1, TBPL1, REV3L, TMEM68, SNHG16, AC016738.1, ENSG00000279259, FEM1A, UNC93B1, LARGE2, DMKN, TATDN3, ZNF100,
LPIN1, KANSL1L, ENSG00000269921, ST3GAL2, PHF13, ZBTB45, HJV, RASA2, DIO1, ENSG00000256594, RNGTT, H2AX, HEXA-AS1, RUFY1, TMEM72, CEP76, AL022157.1, RSRP1, ENSG00000270562, COA3, SLC44A3, CWF19L1, NKAP, BICRA, PRNP,
TMEM14B-DT, RGS9BP, RBM17, EPN1, NELFA, RPL7, AMOTL2, ID1, ENSG00000279859, ATP5MC3, RGS14, TTC7A, AC108868.2, ENSG00000254635, RPS18, TMEM260, RPL8, PDCD6, AC008734.2, AIFM3, WTAPP1, SZT2, ESRP2, RAB11A, RPL10P15,
PCDH1, TOM1L1, NHSL1, CRADD, AL731577.2, SLC8B1, FHL2, LOC124903387, AC104564.2, GLDC, ASNS, MIMT1, CENPW, ENSG00000197943, PRKCE, PTPRA, TBC1D13, COX14, ACTR8, SCTR-AS1, WDR74, MRPL18, LOC105369885, ENSG00000266824, CALB1,
PDSS2, AC091133.3, MAGOH-DT, RHOQ, ARMC1, LINC03235, ENSG00000260498, ZC3HC1, GOLGA8B, AC020765.2, TMEM87A, MFN2, OSER1, FLOT1, AC022498.1, GRSF1, AL020997.2, ABCB8, SLC25A46, SLC9A5, ENSG00000273259, ENSG00000237620, TMBIM6, NTMT1, SDK1,
AC015967.1, PHTF2, SCML2, GPR3, NFYC, SLC33A2, FKBP14, ENSG00000273784, STON2, UBE2A, CASTOR3P, ZIM2, IDI1, AL023806.1, TMEM184A, LINC01547, OLFM3, AC239799.1, SLC7A6OS, ENSG00000203321, ENSG00000273066, RNF123, BRIX1, ATN1, CEBPG,
AMER3, TMEM266, HYCC1, NQO2, SUGCT, RBM23, KAT5, AMZ2P1, NFKB2, HNRNPUL2, HIPK1-AS1, RICTOR, CPED1, INTS3, CCAR2, UTS2B, TMED7-TICAM2, ZNF461, LINC00957, RPS6KA1, PIERCE1, RPL36AL, ING1, GTF3C2, LRRC37A3,
CAPS2, RPL26L1-AS1, UBXN11, ENSG00000260870, EIF3B, ADRA1A, LPCAT1, MIS18BP1, AC118553.1, COPG1, ORC5, PIGL, POLR2I, SERBP1, PRELID1, UQCC6, ZNF581, PRKAR1A, TMEM39A, RPL18P11, PSMC2, AF129408.1, TUBB2A, DBF4B, APOC3,
ULK4, C17orf100, P4HA1, ENSG00000272523, AL391262.1, GPR137, HNRNPD, LSM14A, MGAT4A, ENSG00000280151, CABLES2, CWC25, AARSD1, DYNC2LI1, ENSG00000233225, C11orf98, LAMP1, SRRM5, ABCA2, CREBL2, WIPF2, PRKRIP1, TNS1, CHCHD2, MORF4L1,
STK16, FOXP4, LINC02684, ARSB, BCAS1, CRNKL1, SPEG, KPNA1, GRIFIN, TTC9C, HEXIM1, ENSG00000213297, DPY19L3-DT, HSD17B6, METTL14-DT, MEA1, KIF9, LRRC4C, COBLL1, DHCR24, ABR, ANP32A, REXO4, ENSG00000248235, PNISR,
CCDC15, PSMD6, DMPK, CARMIL2P1, RAD52, ABCC11, OTX1, TSHR, SLC8A2, PTPRS, RESF1, MTCO3P47, ENSG00000271049, AL353747.2, MRPL4, ZNF431, ESCO2, MIGA2, AC004160.1, POC1B-GALNT4, ENSG00000249494, HILPDA-AS1, ACAP2, SPATS2L, SLC25A33,
STMN1, ENSG00000154874, TNFSF4, SLC39A8, NKIRAS1, ENSG00000258881, SLC22A15, APOBEC3C, MAP3K1, USP9X, SZRD1, LINC01569, XPNPEP3, TLK2, SEPTIN5, MIR4500HG, ESRRA, RWDD4, ENSG00000283590, ACVR2B, ERI1, GPR162, FAM86B2, AC005786.2, LINC01322,
PPIH, APEH, ATP5F1D, PDCL3, NOSIP, TMA16, UBE2Q1, ATP8B1-AS1, UROS, ELOVL3, PARP3, ATXN2L, PROX1-AS1, GAPDH, PRPF3, POLR3E, PLAA, PLAAT1, ICAM5, LACC1, AC008897.2, HS3ST2, MIR3180-5, ABCD3, PPID,
NCBP2, ARHGAP45, MCCC2, LOC107985020, ENSG00000230952, VRK2, ENSG00000244513, MYO3B-AS1, HMGCS1, MLLT3, ANKHD1-EIF4EBP3, NHERF2, MAGI1, PKN2, RP9, AAK1, CCDC39-AS1, TASOR, RAD21, RASGRF1, CKS2, MAP3K6, ZNF101, TET3, ALPL,
YTHDF3, SNORD12C, GLA, ARTN, TIGD1, EPS15L1, PCED1A, VPS13B-DT, EEF1AKMT2, MTRR, STC2, PIAS3, ENSG00000238287, MTARC1, DCAF17, ANKRD46, ACADVL, NOVA1-DT, TMEM161A, EEF1AKMT3, SNORA50C, RAN, AIRIM, AC027644.3, GFM2,
CORO1C, DLG1-AS1, LUC7L, PUS10, ENSG00000233081, SMARCD3, CEP19, ENSG00000255432, HEYL, AC084018.1, HAPLN1, ENSG00000226419, NAP1L1, CPQ, BPIFB2, AC016405.2, FBXO7, MIR615, LAD1, ZC3HAV1L, IFT88, ENSG00000229498, TMEM102, HSPA5, COX6A1,
TENM3, AC064801.1, MRNIP-DT, FRMD3, BRCA1, ITSN2, CCDC137, CTCF, EXOSC1, MMP17, VASP, DPEP1, ABITRAM, PTPRN, DGKG, CD19, XPO5, GHRLOS, ADGRL1-AS1, TMOD3, AL353581.1, MIR22HG, RMDN1, DUSP16, ANXA5,
MRPS15, ENSG00000272195, UBE2D3, GGPS1, ENSG00000224505, KCNIP2, ZNF853, AC096920.1, FDXACB1, LOC105369728, PMF1-BGLAP, RPL13A, SHBG, INSR, TTC14-DT, ENSG00000262879, ENSG00000260249, NSA2, AQP6, EXOC3L4, SEMA4B, GRIN1, MEIG1, PSMD14, MAPDA,
TOGARAM1, MIDN, STARD6, NCOR2, ZBED8L, HSPE1-MOB4, ENSG00000270507, SNIP1, TMEM123, OPLAH, ENSG00000225138, CDIPTOSP, GPSM2, IGLV1-36, UBE2F, NRTN, ANKRD62, AC136618.1, KANSL3, CDC42EP4, EMSY-DT, CD164, DHX38, IGF2, RNF111,
FSAF1, DENND5A, TPRX1, AC015802.4, CYP46A1, NAGLU, SMPD4P1, PXK, CCDC159, CDC37, MRO, RPL6, HID1, HCG20, PFN1, U91324.1, ENSG00000270299, RNASEH2C, MBTPS1, AP3S2, UBN1, RSU1, GAPDHP16, CLIC1, ASCC3,
AC093503.1, SH3BP1, ATP6V1G2-DDX39B, ARMC6, AP003128.1, PDP1, ZNF283, TBC1D8, FAM222A, LIFR, BMPR1A, PIGH, FASTKD1, SMPD4, ZNF138, AP1S3, CHPT1, DANCR, AGGF1, AL158151.3, LOC107984643, PKN1, GTPBP3, PREX1, CACYBP,
PYGO2, R3HDM2, SLC4A5, SOX9-AS1, NR1H3, MIR3913-1, FSIP2, SH3RF1, GLUD1P2, RBBP6, SLC35A2, SCAT1, NPHP3-ACAD11, PROCR, ENSG00000215838, STIM2-AS1, ENSG00000279063, SPATA4, AL160313.1, CCDC126, METTL15, HEXB, BRPF3, MAD2L2, SNORA57,
CNKSR3, TMEM191A, LINC00652, DHCR7-DT, FADS2, CARS2, ENSG00000273596, SQLE, ZNF320, CEP43, ZNF280D, LBX1-AS1, IRAG1-AS1, CCDC82, ENSG00000233975, GAS1RR, PPIE, MMACHC, SPRING1, AL162311.3, TLE3, MOB1A, ELOVL2-AS1, CTSD, SERINC4,
FLVCR2, MAPK8IP3, TIPARP, MEF2A, ENSG00000283224, NDUFAF5, H3C6, KAZALD1, VAMP1, TMEM69, COIL, AC116351.2, ENSG00000255921, LRRC75A, ENSG00000238279, CA13, DTD2, MRPL9, ENSG00000181222, TRIM36, DNAJB13, ARG2, PTHLH, LRRC1, PLXDC1,
FAM110B, MANEAL, BTBD1, TRAM1, M6PR, ENSG00000223716, CCDC163, BICRAL, GPER1, WDR87, RABGAP1L, CCDC122, LONRF3, ZNRF3, DNASE2, TMEM182, FPGS, PPM1A, BMS1P4-AGAP5, ITGB3BP, DNTTIP2, STX5-DT, NUB1, AC008764.6, FRYL,
ZNF761, KATNIP, PROC, MIPEPP3, CNIH3, SMIM29, CYP51A1-AS1, CPEB3, SNORC, ALDH1L1, ZNF45, MIR5695, CCNJL, UBE2H, HCG18, UHRF1, NEUROD4, ENSG00000177822, SPRYD3, HEATR5B, ROCK1, ENSG00000255968, AC114488.3, POGZ, MIER3,
ANKRD17, SPINT2, B3GALNT2, SERPINA11, PLS3, HNRNPH2, KDM2B, DDT, BUD31, ABCD1, APBA1, ENSG00000258465, MYO15B, FBXO30, SNRK, TCF3, AC135178.4, LOC283683, SOS1, RAD1, RELCH, TRIM25, FBXL20, ATP1A1-AS1, ENSG00000245468,
PPP3R1, TRIM44, SNHG7, PAF1, SAMD8, SNORD84, SF3A3, NAGPA, C11orf65, RFXANK, LEPROT, CCDC22, ENSG00000230337, ENSG00000267173, STIMATE, CPS1, SLC25A22, HMG20A, MAP3K10, CPE, IRF2, CCNF, MPDU1-AS1, AC103724.3, NEURL2,
RAB42, NOP53, TMEM11, WDR73, AK6, RPS17, OVGP1, SFPQ, PLD3, HM13, POLR2M, GNPAT, STIM2, MAFA, TOE1, RPL15, ASGR1, TARBP1, ARHGEF12, ALG1L1P, AC100778.3, ITGA3, AP001172.2, HSPA4, STT3A-AS1,
E2F4, EMC2, ARL6IP5, CRY2, ISY1-RAB43, SLC38A5, NUAK2, ENSG00000230641, NSRP1, PLEKHM1P1, CKAP5, NPM2, NEK9, TTC31, COL16A1, FTO, YWHAZ, RPP25L, MST1L, ENSG00000269961, KLC4, HSD17B1-AS1, STXBP2, MBD6, EDF1,
C5AR1, ERI2, KDM1A, ZNF860, VPS13B, RNF150, RNF113A, ZNF106, ZNF451, KITLG, BROX, MIR148A, VPS9D1, ABCB6, EIF2D, CAMTA2, SELL, ENSG00000198948, STAT2, YTHDC2, HNRNPMP2, TNFRSF10D, CSTF3-DT, SLC27A5, DNAAF8,
PANK2, LINC00528, SRP19, CHAF1A, RAB11FIP1, TEX261, ENSG00000228327, ZNF879, CLU, AFDN, AL355482.1, ZNF354B, TINF2, GMNN, ONECUT1, PPM1J, SYNE1, ENSG00000223635, ENSG00000248587, BORCS7, PSRC1, AF213884.3, MIR3154, SNUPN, PAXBP1-AS1,
NRDC, GPX3, RRBP1, UBAP2, SCARNA2, SMAD1, THAP10, CREB3L4, GPR6, ADAM17, LTBP3, ENSG00000223768, TRIM71, AL136115.2, PTCD2, AC005972.3, LOC124902629, CELSR3, GET1, KLHL27, TAOK1, DDX41, CCNC, FAM227B, LOC124905068,
ENSG00000276678, ENSG00000265916, LNC-LBCS, SECISBP2L, CALCB, PPM1H, LRAT, PEX13, XYLB, FBXO44, TFPI, ANKRD31, ESR2, SURF2, ENSG00000232504, AC009560.1, ZNF696, SYCE2, ENSG00000226853, YTHDF1, ATP13A1, WASHC2FP, RPGRIP1L, SLC35F6, SDHD,
NME7, AP2A2, CCSER2, ENSG00000269749, MAPKAPK3, AL359915.1, ARL17A, TTC28, KDM5C, ENSG00000259522, LINC00869, ENSG00000272677, LINC02944, PIBF1, MRPS17, ENSG00000255471, STK4-DT, ASRGL1, DOHH, PLEKHA6, NEK7, PEDS1, AC008406.3, TMEM62, EPM2A,
C2CD4A, SLC22A31, DNA2, HNRNPU, VDAC2, COMTD1, SDHA, ETFDH, SERTAD3-AS1, TRAPPC6A, SPAG8, CHILL1, OLFM1, RFX4, ZNF627, GSTA4, ELAC1, DENND1A, SAMD4A, CNTLN, ZNF582, STK35, MREG, ZBTB48, ERBB3,
TPD52L2, SLC45A4-AS1, PTK2B, PLCG1, ENSG00000253535, ZKSCAN8, PDE4A, GRB14, LIN54, RPS9, WEE2-AS1, SNORD104, Z99774.1, ACTL6B, ENPP1, ESCO1, DISC1, LINC01276, YWHAQ, STN1, CRTC1, HS1BP3-IT1, SULT1A2, SAP30L, PPIL6,
NABP2, HLA-A, PRKCA, NUP155, EPC1-AS1, PLEKHA7, NBEAL2, ZFP64, ANKRD53, IFT81, ZNF382, ZNF844, ANKRD36B, PFAS, TNFRSF10C, EPB41L2, SNHG31, SRGAP3, IPMK, VPS54, SH3PXD2A, GLYR1, ESAM, AC090844.2, KLKP1,
TLNRD1, CENPP, MAPK8IP1, AC084125.1, SMIM18, LPGAT1, CHCHD4, ZNF609, TUBGCP6, GADD45B, FZD1, AC233992.1, ZNF878, SUB1, ST3GAL5, ENSG00000260375, CUL7, ANKRD27, SEMA3D, AC010719.1, SNORA7A, SCNN1A, DSCAML1, HAUS1, TAP1,
KPNB1-DT, PGBD1, MAN1A1, MGST2, C9orf85, DHX36, AL109976.1, TDRD7, CUL4A, DOK1, NAP1L4, ADD3-AS1, AL807757.2, SRSF1, RTBDN, ANKRD18B, PLK2, AL360270.3, FNTB, CEP170, MTHFD2L, NTN4, USP2, KCTD18, AL137802.2,
WTAP, RANBP2, SIRT4, ENSG00000283023, RPS7, FBXO11, FBXO2, MLYCD, AP000692.2, LUZP1, PAXIP1, CDK5RAP1, GCN1, PAFAH2, ENSG00000255439, FCHSD1, TMEM97, ENSG00000273345, UICLM, NUTM1, EIF3A, LEPR, TRIM11, SANBR, RAPGEF1,
ZNF233, FBXW11, ENSG00000204709, SNAP23, NBPF11, ENSG00000267751, TIA1, IFI6, AC004839.2, MTAP, CIMIP6, AEBP2, Z82244.2, EIF3M, CPD, SURF4, STK4, PA2G4, ERO1B, CADPS, CUTA, EAF1, ZBTB33, CRYBB2P1, CLTC,
RASAL2, AC011466.1, ENSG00000259709, CASP3, ADGRA3, CAPRIN2, ENSG00000233825, ENSG00000260213, GTF2E2, CPLANE2, TMEM132A, RBM34, EPHB3, CCND1, NFKB1, HAPSTR1, MARCHF10, ZNF121, RERGL, ZNF507, HADHA, EDN1, RO60, LOC100652758, RNF213-AS1,
AC051619.6, LRRC36, AC135048.3, CCZ1B, AMMECR1L, POLR2H, MIR5708, HECTD4, EZR, ENSG00000224467, HAUS8, SSNA1, SCN5A, COX18, UQCRC1, MRPL1, AC079305.1, PLIN2, AP001269.4, AATF, SAMD4B, PARD6B, KIF16B, NBDY, RPL32P3,
RPGRIP1, SMG9, MARF1, LIMA1, PCNA, SGPP1, LMNB1, COG1, ENSG00000257252, ZG16B, LPAR6, NFKBIA, DPCD, AL031848.2, ZPR1, TSSK6, SIDT2, TRMT13, IGLV6-57, RUSF1, MIR6077, VPS33B-DT, PROX1, LINC02008, RBM25,
PRRT3, HPS3, ZNF48, AL353771.1, ATP6V0CP3, TMCO6, CHRNB2, USPL1, PECR, ENSG00000165121, ANKRD11, FRS2, CCDC149, PIGQ, MRPS28, WIZ, ALG3, NUP42, C2CD3, ENSG00000279253, EIF4G3, YPEL5, RNF25, CDAN1, FSD1L,
TTC4, CCDC183, ENSG00000158169, ZNF25, RFX2, CNIH2, FBLN1, MNAT1, CNST, OSBPL10, PRIM2, IK, APEX1, AL157813.1, LRRC51, MARK2, RTBDN-AS1, RANBP1, ENSG00000230201, PKHD1L1, PRDX1, FIGNL1, CRELD1, GPHRB, MGRN1,
WBP4, TRPC1, WDR7, RORC, SNTB2, UCK1, ZNF207, KDSR, KATNB1, PCDHB9, BNIP3, GLUL, ENSG00000251424, AC245052.1, ETF1, TSNAX-DT, STUM, ISOC1, ERBIN, AC008875.1, DKKL1, ENSG00000177337, STK17B, BAIAP2-DT, ZNF232-AS1,
ENSG00000246560, AC005224.1, ENSG00000283189, SIPA1L3, IL6ST-DT, ZNF668, ENSG00000226987, CHIT1, DPM2, FRY, TMEM11-DT, RAB11B, YOD1, ENSG00000224311, LINC02352, CSRNP2, PRC1, RBPJ, ZNF182, PIERCE2, ENSG00000256825, C1orf35, ESD, FANCL, IPO5,
MIR3976HG, ENSG00000169662, PCSK1, C19orf12, ELP3, CNTD1, ENSG00000270316, LINC01990, PPFIA1, ENSA, ERAL1, ITPR3, SNORA74C-1, TRAF6, BCL7C, GXYLT1, MTIF2, RNY4, MIB2, ZNF419, TRIM2, CYBA, POLE3, HERPUD2-AS1, AP003306.1,
AC002128.2, ENSG00000260806, RAB32, CCDC24, B9D2, MCC, SMU1, DNAJC11, HOXA-AS3, KIAA1549, PCSK9, FAM21EP, ADNP, CLK2, DNAJB2, FBXO8, DHH-AS1, HS3ST5, FA2H, RPP14, ENSG00000237193, FBXO17, ITFG1, NDUFAF6, PCDHGB4,
COQ6, ENSG00000255198, IL17RE, TEX2, ZCCHC2, BUD13, DNM1L, ENSG00000280671, ENSG00000204053, MAGI2-AS3, TMEM64, AC012507.3, AC097532.2, CEP128, PPP2R3C, PMF1, CCDC157, CLDN1, TTC3, MAGED1, ALDH9A1, SLC25A1, ABCA5, ENSG00000246250, ACVR2B-AS1,
BCAS2, CAPN10, CFAP57, PRKCG, ZNF589, PAPOLG, SPINK9, BCAR3, PLA2G4E-AS1, FZD2, DGAT2, SMG7-AS1, CRIM1-DT, ZNF792, PSMB3, SHC2, GAMT, KYNU, PROCA1, BCRP2, AGBL3, IER3, AJUBA, RALGAPA1P1, RECQL5,
NKX3-2, AOC4P, ENSG00000233780, LCMT1, AC007405.3, DYNC1I2, SEPTIN7-DT, TP53BP1, METTL17, MGAT5, TBP, R3HDML-AS1, GGCT, CHID1, AL355303.1, TBCB, ENSG00000273432, LRCH4, ADAMTSL5, DCAF6, ELN, SDAD1, ENSG00000259409, UBE2V2, TBCD,
CAMK2D, SRP72P2, SPECC1, AL139807.1, MIR6864, TMEM63B, ZNF271P, RPL23AP82, NSUN3, PHLDB2, STUB1-DT, MGST3, ZNF558, ENSG00000227038, CHMP1B, ENSG00000169093, RAB24, IER5, FBXL13, SNORA18, SLC12A9-AS1, ZRANB3, LINC01960, PDZD11, CLIC4,
HROB, SEMA4F, STKLD1, RAD9B, OGFR, MIR6821, ING3, NOVA1, SMYD4, DCP1B, ENSG00000225850, TESMIN, C4BPB, CENPQ, ACSS3, RPUSD4, SLC22A11, MEGF8, NUP50-DT, CDK11A, AP001160.2, COG8, EMSY, RCBTB2, ARMC8,
CCP110, EFCAB13, TIMMDC1, AC012485.1, TDG, SELENOH, CXXC1, NUDCD1, RNU5E-1, BRAF, ZNF606, A2M-AS1, DHRS2, NPAS2, NPHP3, STX4, PYCR1, KIFBP, GCLC, CCNE2, PALM, CTNND1, TCP11L2, ENSG00000235354, MAU2,
RAP2C-AS1, FLNA, SRSF8, PRKAB2, TNFRSF10A, PUS1, AL391069.3, SLC46A1, MBTPS2, MZT2B, ELAVL1, TTC41P, ENSG00000261348, MRPS23, UBE2J1, UROD, AC091271.1, PLEKHG5, PIEZO2, ZNF24, ENSG00000256035, ENSG00000260282, MRPL32, INSYN1, IFT56,
AGAP2-AS1, RHEB, SLC39A14, MTARC2, GATB, POLD1, AC096745.2, LOC100506405, ENSG00000279407, R3HCC1, ENSG00000184220, NDUFAF8, ENSG00000196295, FKBP4, AL138762.1, AIG1, HEBP2, AC126773.6, ZNF79, CIDECP1, PRLHR, SMG5, FAM220A, NUP205, MIR618,
AP000757.2, ENSG00000105793, DHCR7, FOXM1, AC017083.1, AC103925.1, CDC20-DT, SOWAHC, SNORD1C, CAMK2B, LINC02410, COG5, ENSG00000223398, IFT80, ENSG00000223745, CCNB2, ZNF202, ENSG00000158482, BCDIN3D, SSR3, NOP10, FAM43A, GDPD5, STK36, PDIK1L,
ENSG00000260233, HSD17B7, VEZF1, HCG15, SETD6, TTLL1, ENSG00000223508, KLHL5, MIR4695, TBC1D9B, MIR153-1, SUPT6H, ENSG00000263307, RHEX, FSIP1, DEFB121, COQ7-DT, NMNAT1, ENSG00000264488, CENPS-CORT, MCTP1, ERN1, MAST2, FBXO34, GLRX2,
JMJD7-PLA2G4B, ELP1, MDK, ARHGDIA, CMTR2, AC008440.3, RNF183, TMEM9B, SLC37A2, DUS1L, ITFG2-AS1, SCGB2B2, MAHAC, NALF2, SLC35F5, CHRNA2, BOD1L1, RPS21-DT, PSMD1, ENSG00000197099, MSTO1, AC006441.1, EMC1-AS1, ZNF524, ENSG00000204055,
TINAGL1, CFAP206, GPSM3, ANGEL2, LINC02275, ENSG00000279114, SLC30A1, TEX14BP, RUSC1, WDR26, AL583722.2, CAST, ADAMTS6, PTOV1, CASP4, ENSG00000213160, CUEDC1, NEXN, XPR1, MTMR2, HSPH1, TSNAX, AC106028.2, SFT2D1, RPL9P14,
CEP120, SMURF2, NEMF, TSPEAR-AS1, SMG1P5, LZTFL1, LOC105372705, EPCAM, DNAJB11, TMPO-AS1, CTPS1, BCL2L2-PABPN1, BLM, B4GALT3, MAGOHB, MGAT2, CRYL1, GPS1, ENSG00000234494, ATP6V0B, CD63, TUBA1C, NOTCH2NLA, OSGIN1, ETHE1,
SPAG5, SETD1A, SRPRA, TRPC7, COMMD10, STX3, HSD17B3-AS1, RNU7-27P, DIS3L, HNRNPAB, INO80E, ENSG00000111780, Metazoa_SRP, SERPINB6, GNB1, ENSG00000267228, SLC2A8, ENSG00000280916, SERGEF, ATP8B2, KLF16, RSF1, TMED8, ENSG00000254333, EPHX2,
RN7SL653P, ZNF286A, METTL6, DNAL1, ENSG00000218617, ENSG00000233509, AC020558.1, FGD6, ENSG00000267385, PPP2CB, QRICH1, KDM5A, WDHD1, RFC5, ZNF473, THAP9, UCKL1, PHF20, ROBO3, PLA2G4D, MAD1L1, ABCC10, SUCLG1, ATG7, ESPN,
ISM2, B2M, MYBPHL, ENSG00000278773, SCAMP2, METTL4, PSMB10, ENSG00000269110, ENSG00000205716, AGT, YJU2B, AC067750.1, TMEM160, ABCG5, SLC2A9, YEATS2, STRA6, RPS23P9, ANAPC15, AKAP19, RPEL1, H4C4, ENSG00000250159, STXBP5L, NIBAN2,
DNAJC18, ID3, MRFAP1, ADAT1, ENSG00000250061, TMEM214, LINC01143, BORCS8, TRAPPC2, RHBDD1, KDM2A, ZNF148, EEF1B2, GTF2I, TMEM186, CAND2, ZDHHC4, GOLGA5, TAGAP-AS1, RBM15-AS1, ABCA4, RNU4-1, DUSP28, ADH4, ZNF843,
PEX19, ADAM22, CEPT1, DHX32, SKOR1-AS1, LOC101928053, SOX6, SCCPDH, ENSG00000267140, PIEZO1, NUP93, ENSG00000261130, CYP2AB1P, ZNF226, NR5A2, NDUFAF3, FKBP7, TSPAN31, PRORP, STYXL1, NR2C2, RARA, FANCB, NUP37, RRAS,
TGM2, CCDC102B, LAPTM4B, ENSG00000214347, COPRS, BECN1, CZIB-DT, TMBIM1, ADSS1, AKIRIN1, JMY, CHD9, FAM20B, POLR1F, NAGA, LOC400622, TIMM10, AGAP1-IT1, OSBPL9, ACAD11, MCEE, ATMIN, CASP1, PPP1R35, TMEM35B,
LINC02980, SEPTIN8, DLGAP4-AS1, THTPA, ACSL6-AS1, ZNF112, AC126696.1, ZNF195, SMAP1, STX18, EI24, CD160, FAM151B-DT, AHDC1, L2HGDH, PACRG, PPP6R3, UTP11, IL9RP4, ENSG00000279602, MRPS18B, BRD4, ENSG00000271284, TRMT10C, RNU4-14P,
POMZP3, ALKBH3, AGL, TLN2, ENSG00000231584, EIF3D, ENO3, ENSG00000176882, RNVU1-24, ARHGAP11B-DT, CCDC66, SYT12, SLC35A3, CCDC138, XPNPEP1, NDUFAF4, FO704657.1, AC020656.2, ENSG00000215221, ENSG00000231187, NDUFS4, GOLGA7B, ENSG00000260669, VPS52, WDR27,
RCAN1, ENSG00000283549, MC5R, ABCA1, KCNC4, GABRE, NID1, ZNF701, ENSG00000271040, CALR, AC133552.5, ZEB1-AS1, FAM86C1P, AC114401.1, CUL9, ENSG00000236107, ZNF781, ALG1, RAF1, LIMCH1, POLR3D, KCNJ11, VPS13C, POLR2B, POLE2,
ECH1, CCNG1, ENSG00000206828, LCN15, KCNAB2, LRRC8E, HNRNPUL2-BSCL2, PEX2, UXS1, CLDN14, RPTOR, GPRIN1, BTG2-DT, SPTLC1, DNPEP-AS1, ENSG00000256377, POP4, AC245140.2, FAM91A1, ENSG00000266929, AC002310.4, MIR7974, RBMS1, MIR4437, MAGEE1
